actin cortical patch organization
Xenopus tropicalis, Gene Ontology annotations

A process that is carried out at the cellular level and results in the assembly, arrangement of constituent parts, or disassembly of an actin cortical patch, a discrete actin-containing structure found at the plasma membrane in cells, at sites of endocytosis.

Identifier: GO:0044396
Synonyms: actin cortical patch organisation
Parent terms: is a cellular component organization; part of cortical actin cytoskeleton organization
Aspect: biological process
Evidence codes: IBA biological aspect of ancestor

Genes annotated directly (1):
- arpc2 (actin related protein 2/3 complex subunit 2): involved in, IBA
